# Zbtb18

Organism: Rattus norvegicus
Source: miEAA, miRTarBase mature

microRNAs (1):
- rno-miR-133a-3p
